RNA polymerase II complex binding
Candida parapsilosis CDC317, Gene Ontology annotations

Binding to an RNA polymerase II core enzyme, a multisubunit eukaryotic nuclear RNA polymerase typically composed of twelve subunits.

Identifier: GO:0000993
Synonyms: RNA polymerase II core binding; RNAP II core binding
Parent terms: is a RNA polymerase core enzyme binding
Child terms with annotated genes: RNA polymerase II general transcription initiation factor binding (1); RNA polymerase II C-terminal domain binding (2)
Aspect: molecular function
Evidence codes: IEA electronic annotation

Genes annotated directly (1):
- CPAR2_209890 (uncharacterized protein): enables, IEA

Further genes annotated to more specific terms (3):
TAF145, CPAR2_303370, CGT1
